# Cppaaa

Organism: Caenorhabditis elegans
Source: WormBase anatomy annotations

embryonic cell

Genes expressed here (2):
- eor-1 (C2H2-type domain-containing protein;Zinc finger protein): WBPaper00040986
- hcp-3 (Histone H3-like centromeric protein hcp-3): uncertain, WBPaper00005281

Identifier: WBbt:0006729
Parent terms: is a embryonic cell
